Organism: Homo sapiens
Source: Harmonizome dataset GO Molecular Function Annotations 2023
Set type: molecular function
Association: gene-molecular function associations from curated gene annotations
Measurement: association by literature curation

Genes (13):
- CRX (cone-rod homeobox)
- ATF4 (activating transcription factor 4)
- ZXDC (ZXD family zinc finger C)
- PAWR (pro-apoptotic WT1 regulator)
- PMF1 (polyamine modulated factor 1)
- POLR2J (RNA polymerase II subunit J)
- MRTFA (myocardin related transcription factor A)
- ROBO1 (roundabout guidance receptor 1)
- AATF (apoptosis antagonizing transcription factor)
- DDIT3 (DNA damage inducible transcript 3)
- LRRFIP2 (LRR binding FLII interacting protein 2)
- NRL (neural retina leucine zipper)
- DAPK3 (death associated protein kinase 3)

Gene set: LRR domain binding
Interacting selectively and non-covalently with a LRR domain (leucine rich repeats) of a protein. (Gene Ontology, GO_0030275)
Link: http://amigo.geneontology.org/amigo/term/GO:0030275
